Organism: Homo sapiens
Source: Harmonizome dataset GDSC Cell Line Gene Expression Profiles
Set type: cell line
Association: gene-cell line associations by differential expression of gene across cell lines
Measurement: gene expression by microarray

High expression (181):
BFAR, HLA-DRB4, PRR7, ZNF174, QDPR, PAM16, GDF11, FBXO7, HMG20B, MAP3K11, OR2J3, ATP5F1D, ITGA9, AGPAT1, CNP, TXN2, SOX10, METRN, LZTS1, SYNM, TSPAN4, CRTAP, SCARB1, FUZ, PSMB4,
COL9A3, HSPB2, CADM3, VAMP5, GRWD1, GAS7, P2RX7, TF, PRKCSH, RPAP1, GNPTAB, NCK2, MAP2K2, TUSC2, ITPK1, NAGPA, EDNRB, CITED1, FAM86C1P, IFT81, SSX3, MICAL3, MAPKBP1, NUCB1, USP19,
DCT, HLA-DMA, KLF9, PRKD1, SMARCD2, VAPB, ARSB, MGRN1, RXYLT1, WWTR1, NUFIP1, GHSR, SURF1, TAF10, KAT2B, NBL1, PNKP, HPS5, VPS33B, ATP5F1E, DAAM2, CAPN11, ABHD17A, RAE1, LYST,
CTSK, NPAS1, MIA, FGL2, PLEKHM2, EXTL1, PIH1D1, EMILIN1, PLXNA1, ARFGAP1, RHOQ, PCBP4, USF2, CRYL1, HLA-DOA, ORAI3, MELTF, TBX2, MLEC, NAA80, CERT1, ABCB4, SYNGR1, SPTBN5, S100B,
AP2S1, TNFRSF14, IFNA2, HLA-DRB6, PLTP, GJB4, SFTPC, TMEM115, MYH7, SPON2, VKORC1, MRAS, PPM1F, COX5B, ZGPAT, ARL2, ZBTB7C, ACY1, PAQR4, PI15, IL5, SERPINA3, NUP214, ITIH5, GSN,
MMP16, LRP2, HLA-DPB1, PA2G4, INPP5F, MYBPC3, ZNF324B, CYP27A1, VARS1, HLA-DRB1, LCN1, TUFM, TYW2, TDRD3, OR10J1, RUVBL2, MYH10, METTL13, STOML1, MED9, PSMA7, TRIM48, OR7E156P, ARF3, GPX3,
SFSWAP, PLOD3, VGLL4, ZNF557, TRPM3, POU3F4, APEH, GPAA1, BIN3, SSX2, HLA-DMB, LORICRIN, CCL16, ALOX15B, CPN1, TREX2, RNASE1, WNT1, MMP17, TRGV5, SAMM50, SERPINE2, EXOSC4, RXRG, SMPD1,
NDUFS7, ACADS, VPS4A, HYPK, FARSA, SKIC2

Low expression (139):
CEP43 TMEM147 MARCHF5 CHORDC1 ANAPC10 ZFX GABPB2 VBP1 SCYL2 SMAP1 UBE2A DR1 SLC15A2 SIGLEC6 YIPF5 KDM4A GPLD1 CPAP RNF170 FRYL CSNK1G1 TLK1 BRCC3 PPP1R3C EFL1
MANEA RNF115 OSBP BCAS2 MRFAP1L1 GDAP2 ADORA2B TRAPPC10 SIK1 SRP9 MTO1 UPF3B MAGOH GRK2 TNFRSF25 TRAPPC2 TRHDE CWC25 SIRT1 PPP1R8 SOCS1 RAB6A CDR2 STRN3 ZMPSTE24
RBM39 FZD3 CNOT8 SATL1 ZRSR2 POLR2J2 RANBP2 RTN3 DFFB HERPUD1 DCAF13 USP24 HEBP2 HIPK1 SENP6 THAP12 SEC61A2 SPCS2 CREBZF NUMB STXBP3 ZNF701 ZFR CYB5R4 VPS26C
HTATSF1 CRYZ SYNCRIP PRDM2 ZNF354A SMG1 SRSF11 SLC9A6 ZBTB1 RAB21 KCTD9 GCLM PPP2R5E FMR1 MSH2 SLC38A2 BCOR AVIL SPOCK2 MPC2 B3GNT2 EIF4G2 AQR FAM135A RTCA
ATG5 FLNB CHMP1B INSIG2 MAP2K1 GPBP1L1 MTHFD2 WDR45B RABGEF1 USO1 CAB39 VEGFA EIF1AX PQBP1 SLC2A5 DUSP11 CEBPG ARL6IP1 PRPF39 OFD1 MARCHF1 FAM76A MPP3 SELENOF UBE2K
TDP2 PSMA3 SYT5 C5AR1 SLC12A2 PLA2G12A SIKE1 SUPV3L1 APOLD1 MOSPD1 ANXA7 ISOC1 KIAA0753 JMJD1C

Gene set: HT-144
Homo sapiens (human), morphology: fibroblast, tissue: metastatic site: subcutaneous tissue malignant melanoma, established from a 29-year-old caucasian men. (BRENDA Tissue and Enzyme Source Ontology, BTO_0001406)
